microRNA set: GO0050434 positive regulation of viral transcription
Species: Homo sapiens
Database: miEAA, miRWalk GO mature

microRNAs (92):
hsa-miR-1-3p hsa-let-7b-5p hsa-miR-10b-5p hsa-miR-375-3p hsa-miR-335-5p hsa-miR-21-5p hsa-miR-30c-5p hsa-miR-186-5p hsa-miR-423-5p hsa-miR-361-5p hsa-miR-17-3p hsa-miR-20a-5p hsa-miR-1296-5p hsa-miR-30a-5p hsa-miR-10a-5p hsa-miR-421 hsa-miR-192-5p hsa-miR-328-3p hsa-miR-92b-3p hsa-miR-941 hsa-miR-766-3p hsa-miR-99a-3p hsa-miR-339-5p hsa-miR-149-5p hsa-miR-16-5p
hsa-miR-652-3p hsa-miR-1180-3p hsa-miR-182-5p hsa-miR-196a-5p hsa-miR-877-3p hsa-miR-877-5p hsa-miR-93-3p hsa-miR-331-3p hsa-miR-92a-3p hsa-miR-19b-3p hsa-miR-1260b hsa-miR-615-3p hsa-miR-1226-3p hsa-miR-93-5p hsa-miR-3200-3p hsa-miR-26b-5p hsa-miR-1229-3p hsa-miR-423-3p hsa-miR-320a-3p hsa-miR-99b-3p hsa-miR-198 hsa-miR-99a-5p hsa-let-7d-5p hsa-miR-455-3p hsa-miR-10a-3p
hsa-miR-324-3p hsa-miR-100-5p hsa-miR-769-3p hsa-miR-98-5p hsa-miR-1301-3p hsa-miR-122-5p hsa-miR-125a-5p hsa-miR-1268a hsa-miR-935 hsa-miR-18a-3p hsa-miR-34a-5p hsa-let-7f-5p hsa-miR-33a-5p hsa-miR-24-3p hsa-let-7a-5p hsa-miR-744-5p hsa-miR-23a-3p hsa-miR-25-3p hsa-miR-27b-3p hsa-let-7g-5p hsa-miR-96-5p hsa-let-7e-5p hsa-miR-296-3p hsa-miR-324-5p hsa-miR-628-5p
hsa-miR-7-5p hsa-miR-124-3p hsa-miR-320b hsa-miR-221-3p hsa-miR-454-3p hsa-miR-378a-5p hsa-miR-193b-3p hsa-miR-215-5p hsa-miR-132-3p hsa-miR-484 hsa-miR-17-5p hsa-miR-155-5p hsa-let-7c-5p hsa-miR-15a-5p hsa-miR-23b-3p hsa-miR-497-5p hsa-miR-222-3p
